# L-leucine transmembrane transporter activity (GO:0015190)

Organism: Homo sapiens
Source: miEAA, GO Annotations indirect mature

microRNAs (406):
hsa-miR-106a-3p, hsa-miR-10a-5p, hsa-miR-122-5p, hsa-miR-1224-3p, hsa-miR-1226-3p, hsa-miR-1226-5p, hsa-miR-1227-5p, hsa-miR-1228-3p, hsa-miR-1237-5p, hsa-miR-1238-3p, hsa-miR-1247-3p, hsa-miR-1249-5p, hsa-miR-1253, hsa-miR-1255a, hsa-miR-1255b-5p, hsa-miR-125a-3p, hsa-miR-126-3p, hsa-miR-1260a, hsa-miR-1260b, hsa-miR-1264, hsa-miR-1273h-3p, hsa-miR-1273h-5p, hsa-miR-1281, hsa-miR-1285-3p, hsa-miR-129-5p,
hsa-miR-1292-5p, hsa-miR-1295a, hsa-miR-1304-3p, hsa-miR-1307-3p, hsa-miR-130a-3p, hsa-miR-130b-3p, hsa-miR-132-5p, hsa-miR-1343-3p, hsa-miR-139-3p, hsa-miR-140-3p, hsa-miR-145-3p, hsa-miR-149-3p, hsa-miR-150-5p, hsa-miR-1539, hsa-miR-15a-5p, hsa-miR-15b-5p, hsa-miR-16-5p, hsa-miR-181a-2-3p, hsa-miR-183-5p, hsa-miR-184, hsa-miR-185-3p, hsa-miR-185-5p, hsa-miR-186-5p, hsa-miR-1908-5p, hsa-miR-1911-5p,
hsa-miR-193a-3p, hsa-miR-193b-3p, hsa-miR-194-3p, hsa-miR-195-5p, hsa-miR-1972, hsa-miR-1976, hsa-miR-204-5p, hsa-miR-205-3p, hsa-miR-211-5p, hsa-miR-2113, hsa-miR-2115-3p, hsa-miR-214-3p, hsa-miR-219b-5p, hsa-miR-22-3p, hsa-miR-223-3p, hsa-miR-2276-3p, hsa-miR-24-1-5p, hsa-miR-24-2-5p, hsa-miR-26b-5p, hsa-miR-27b-3p, hsa-miR-28-5p, hsa-miR-296-3p, hsa-miR-296-5p, hsa-miR-29b-2-5p, hsa-miR-301a-3p,
hsa-miR-301b-3p, hsa-miR-3065-3p, hsa-miR-30a-5p, hsa-miR-30b-3p, hsa-miR-30b-5p, hsa-miR-30c-5p, hsa-miR-30d-5p, hsa-miR-30e-5p, hsa-miR-3124-3p, hsa-miR-3126-5p, hsa-miR-3133, hsa-miR-3135a, hsa-miR-3135b, hsa-miR-3136-3p, hsa-miR-3139, hsa-miR-3148, hsa-miR-3154, hsa-miR-3155a, hsa-miR-3155b, hsa-miR-3173-3p, hsa-miR-3179, hsa-miR-3180, hsa-miR-3180-3p, hsa-miR-3182, hsa-miR-3187-3p,
hsa-miR-3187-5p, hsa-miR-3189-3p, hsa-miR-3192-5p, hsa-miR-3194-5p, hsa-miR-3196, hsa-miR-3199, hsa-miR-3202, hsa-miR-330-3p, hsa-miR-338-3p, hsa-miR-33a-5p, hsa-miR-33b-5p, hsa-miR-3611, hsa-miR-3612, hsa-miR-3619-5p, hsa-miR-3652, hsa-miR-3654, hsa-miR-365a-5p, hsa-miR-365b-5p, hsa-miR-3661, hsa-miR-3664-3p, hsa-miR-3666, hsa-miR-3675-3p, hsa-miR-3678-3p, hsa-miR-3680-3p, hsa-miR-3689a-3p,
hsa-miR-3689b-3p, hsa-miR-3689c, hsa-miR-3689d, hsa-miR-371a-5p, hsa-miR-371b-5p, hsa-miR-372-5p, hsa-miR-373-5p, hsa-miR-377-3p, hsa-miR-383-3p, hsa-miR-3911, hsa-miR-3929, hsa-miR-3934-3p, hsa-miR-3934-5p, hsa-miR-3937, hsa-miR-412-3p, hsa-miR-4251, hsa-miR-4257, hsa-miR-4258, hsa-miR-4260, hsa-miR-4264, hsa-miR-4267, hsa-miR-4270, hsa-miR-4271, hsa-miR-4279, hsa-miR-4284,
hsa-miR-4285, hsa-miR-4287, hsa-miR-4295, hsa-miR-4302, hsa-miR-4303, hsa-miR-4306, hsa-miR-4311, hsa-miR-4329, hsa-miR-4428, hsa-miR-4430, hsa-miR-4434, hsa-miR-4435, hsa-miR-4436a, hsa-miR-4438, hsa-miR-4441, hsa-miR-4443, hsa-miR-4471, hsa-miR-4474-5p, hsa-miR-4475, hsa-miR-4476, hsa-miR-4478, hsa-miR-4481, hsa-miR-4485-5p, hsa-miR-4488, hsa-miR-449b-3p,
hsa-miR-450b-5p, hsa-miR-4510, hsa-miR-4515, hsa-miR-4516, hsa-miR-4520-3p, hsa-miR-4530, hsa-miR-4531, hsa-miR-454-3p, hsa-miR-4638-3p, hsa-miR-4638-5p, hsa-miR-4644, hsa-miR-4650-5p, hsa-miR-4659a-3p, hsa-miR-4659b-3p, hsa-miR-4661-3p, hsa-miR-4663, hsa-miR-4668-5p, hsa-miR-4676-5p, hsa-miR-4685-3p, hsa-miR-4690-5p, hsa-miR-4691-3p, hsa-miR-4691-5p, hsa-miR-4695-3p, hsa-miR-4697-3p, hsa-miR-4697-5p,
hsa-miR-4700-3p, hsa-miR-4701-5p, hsa-miR-4704-3p, hsa-miR-4706, hsa-miR-4709-5p, hsa-miR-4711-5p, hsa-miR-4716-3p, hsa-miR-4722-3p, hsa-miR-4722-5p, hsa-miR-4723-5p, hsa-miR-4725-3p, hsa-miR-4728-5p, hsa-miR-4734, hsa-miR-4745-5p, hsa-miR-4747-5p, hsa-miR-4749-5p, hsa-miR-4755-3p, hsa-miR-4755-5p, hsa-miR-4772-3p, hsa-miR-4775, hsa-miR-4778-3p, hsa-miR-4779, hsa-miR-4781-5p, hsa-miR-4796-3p, hsa-miR-4797-5p,
hsa-miR-484, hsa-miR-485-5p, hsa-miR-488-5p, hsa-miR-493-3p, hsa-miR-5000-3p, hsa-miR-5006-3p, hsa-miR-5008-5p, hsa-miR-500a-5p, hsa-miR-501-5p, hsa-miR-5010-3p, hsa-miR-504-3p, hsa-miR-507, hsa-miR-5091, hsa-miR-513b-3p, hsa-miR-5186, hsa-miR-5187-5p, hsa-miR-5189-5p, hsa-miR-5195-5p, hsa-miR-5196-5p, hsa-miR-5197-3p, hsa-miR-5197-5p, hsa-miR-519d-5p, hsa-miR-521, hsa-miR-532-3p, hsa-miR-542-3p,
hsa-miR-548aa, hsa-miR-548ag, hsa-miR-548ai, hsa-miR-548ap-3p, hsa-miR-548as-3p, hsa-miR-548at-3p, hsa-miR-548ay-3p, hsa-miR-548ba, hsa-miR-548c-3p, hsa-miR-548s, hsa-miR-548t-3p, hsa-miR-551b-5p, hsa-miR-557, hsa-miR-5584-5p, hsa-miR-562, hsa-miR-564, hsa-miR-5693, hsa-miR-5697, hsa-miR-5698, hsa-miR-570-5p, hsa-miR-5700, hsa-miR-5703, hsa-miR-574-5p, hsa-miR-575, hsa-miR-586,
hsa-miR-588, hsa-miR-598-3p, hsa-miR-604, hsa-miR-605-5p, hsa-miR-6085, hsa-miR-612, hsa-miR-6127, hsa-miR-6129, hsa-miR-6130, hsa-miR-6133, hsa-miR-616-5p, hsa-miR-6165, hsa-miR-619-5p, hsa-miR-623, hsa-miR-625-5p, hsa-miR-626, hsa-miR-631, hsa-miR-647, hsa-miR-6499-3p, hsa-miR-650, hsa-miR-6506-5p, hsa-miR-6509-3p, hsa-miR-6512-3p, hsa-miR-6515-5p, hsa-miR-6516-5p,
hsa-miR-658, hsa-miR-663a, hsa-miR-665, hsa-miR-670-3p, hsa-miR-671-5p, hsa-miR-6720-5p, hsa-miR-6721-5p, hsa-miR-6724-5p, hsa-miR-6727-3p, hsa-miR-6728-5p, hsa-miR-6731-5p, hsa-miR-6734-5p, hsa-miR-6736-3p, hsa-miR-6741-3p, hsa-miR-6742-3p, hsa-miR-6747-3p, hsa-miR-6749-3p, hsa-miR-6754-5p, hsa-miR-6755-5p, hsa-miR-6757-5p, hsa-miR-6760-5p, hsa-miR-6761-5p, hsa-miR-6762-3p, hsa-miR-6770-5p, hsa-miR-6773-5p,
hsa-miR-6777-5p, hsa-miR-6778-3p, hsa-miR-6779-5p, hsa-miR-6780a-3p, hsa-miR-6780a-5p, hsa-miR-6780b-5p, hsa-miR-6781-5p, hsa-miR-6783-3p, hsa-miR-6785-5p, hsa-miR-6786-3p, hsa-miR-6787-3p, hsa-miR-6787-5p, hsa-miR-6791-3p, hsa-miR-6792-3p, hsa-miR-6794-5p, hsa-miR-6797-5p, hsa-miR-6799-5p, hsa-miR-6813-5p, hsa-miR-6814-5p, hsa-miR-6816-5p, hsa-miR-6820-5p, hsa-miR-6821-5p, hsa-miR-6823-5p, hsa-miR-6825-5p, hsa-miR-6828-5p,
hsa-miR-6829-3p, hsa-miR-6829-5p, hsa-miR-6832-3p, hsa-miR-6834-5p, hsa-miR-6835-3p, hsa-miR-6836-3p, hsa-miR-6844, hsa-miR-6845-3p, hsa-miR-6846-3p, hsa-miR-6851-5p, hsa-miR-6852-5p, hsa-miR-6853-5p, hsa-miR-6854-5p, hsa-miR-6860, hsa-miR-6870-5p, hsa-miR-6875-3p, hsa-miR-6875-5p, hsa-miR-6876-5p, hsa-miR-6877-5p, hsa-miR-6881-3p, hsa-miR-6882-3p, hsa-miR-6883-5p, hsa-miR-6884-5p, hsa-miR-6889-5p, hsa-miR-6890-3p,
hsa-miR-6891-5p, hsa-miR-7-5p, hsa-miR-708-5p, hsa-miR-7106-5p, hsa-miR-7110-3p, hsa-miR-7111-3p, hsa-miR-7111-5p, hsa-miR-7151-3p, hsa-miR-7155-3p, hsa-miR-7160-3p, hsa-miR-7160-5p, hsa-miR-7515, hsa-miR-761, hsa-miR-764, hsa-miR-765, hsa-miR-769-5p, hsa-miR-7847-3p, hsa-miR-7851-3p, hsa-miR-7977, hsa-miR-8052, hsa-miR-8059, hsa-miR-8063, hsa-miR-8068, hsa-miR-8085, hsa-miR-8086,
hsa-miR-873-5p, hsa-miR-877-3p, hsa-miR-92a-3p, hsa-miR-92b-5p, hsa-miR-939-3p, hsa-miR-9500
